Organism: Bos taurus
Source: Gene Ontology annotations
Aspect: cellular component
Evidence codes: IBA biological aspect of ancestor; IEA electronic annotation; ISA sequence alignment; ISS sequence or structural similarity

Genes annotated directly (11):
- FKBP1B (FKBP prolyl isomerase 1B): located in, IEA; ISA PMID:12508222
- ITPR1 (inositol 1,4,5-trisphosphate receptor type 1): is active in, IBA
- JSRP1: is active in, IBA
- ITPR3 (inositol 1,4,5-trisphosphate receptor type 3): is active in, IBA
- S100A1 (S100 calcium binding protein A1): is active in, IBA | located in, ISS; IEA
- THBS4 (thrombospondin 4): located in, ISS; IEA
- HAX1 (HCLS1 associated protein X-1): is active in, IBA | part of, IEA | located in, ISS; IEA
- SLC30A7 (solute carrier family 30 member 7): located in, ISS; IEA
- FKBP1A (FKBP prolyl isomerase 1A): located in, ISS
- THBS1 (thrombospondin 1): located in, IEA; ISS
- STIM1 (stromal interaction molecule 1): located in, ISS; IEA

Genes annotated directly: located in, IEA (19):
- CASQ2 (calsequestrin 2)
- CASQ1 (calsequestrin 1)
- CACNA2D1 (calcium voltage-gated channel auxiliary subunit alpha2delta 1)
- RYR2 (ryanodine receptor 2)
- RYR1 (ryanodine receptor 1)
- MTMR12 (myotubularin related protein 12)
- RASD1 (ras related dexamethasone induced 1)
- ATP2A2
- ANK1 (ankyrin 1)
- TMEM38A (transmembrane protein 38A)
- NOS1 (nitric oxide synthase 1)
- LOC783879 (glutathione S-transferase mu 1)
- IRAG1 (inositol 1,4,5-triphosphate receptor associated 1)
- A0AAA9S9T4
- JPH2 (junctophilin 2)
- CMYA5 (cardiomyopathy associated 5)
- NOL3 (nucleolar protein 3)
- POMT1 (protein O-mannosyltransferase 1)
- TRDN (triadin)

Genes annotated directly: is active in, IBA | located in, IEA (5):
- AKAP6 (A-kinase anchoring protein 6)
- ITPR2 (inositol 1,4,5-trisphosphate receptor type 2)
- JPH1 (junctophilin 1)
- PLN (phospholamban)
- SYNE2 (spectrin repeat containing nuclear envelope protein 2)

Further genes annotated to more specific terms (17):
DHRS7C, TMEM38B, BBS5, LOC112445968, REEP5, MANF, CAMK2D, SRL, RYR3, CAMK2B, CAMK2G, CAMK2A, ATP2A3, CALR, CALU, ATP2A1, HSP90B1

GO term: sarcoplasmic reticulum
A fine reticular network of membrane-limited elements that pervades the sarcoplasm of a muscle cell; continuous over large portions of the cell and with the nuclear envelope; that part of the endoplasmic reticulum specialized for calcium release, uptake and storage.
Identifier: GO:0016529
Parent terms: is a endoplasmic reticulum; part of sarcoplasm
Child terms with annotated genes: longitudinal sarcoplasmic reticulum (1); sarcoplasmic reticulum membrane (28); sarcoplasmic reticulum lumen (5)
